Set: regulation of metabolic process (part 2 of 2)
Species: Homo sapiens
Database: Harmonizome dataset GO Biological Process Annotations 2015
Description: Any process that modulates the frequency, rate or extent of the chemical reactions and pathways within a cell or an organism. (Gene Ontology, GO_0019222)
Link: http://amigo.geneontology.org/amigo/term/GO:0019222
Set type: biological process

Genes, continued:
NHLRC1 NIBAN1 NIF3L1 NIFK NIPBL NIPSNAP2 NKAP NKD1 NKD2 NKRF NKX1-2 NKX2-1 NKX2-2 NKX2-3 NKX2-4 NKX2-5 NKX2-6 NKX2-8 NKX3-1 NKX3-2 NKX6-1 NKX6-2 NKX6-3 NLE1 NLK
NLRC3 NLRC4 NLRC5 NLRP1 NLRP12 NLRP2 NLRP3 NLRP5 NLRP6 NMI NMUR1 NMUR2 NOA1 NOBOX NOC2L NOCT NOD1 NOD2 NODAL NOG NOL11 NOL3 NONO NOS1 NOS1AP
NOS2 NOS3 NOSIP NOSTRIN NOTCH1 NOTCH2 NOTCH3 NOTCH4 NOTO NOVA1 NOVA2 NOX1 NOX4 NOXA1 NOXO1 NPAS1 NPAS2 NPAS3 NPAS4 NPAT NPBWR1 NPC1 NPC2 NPFFR2 NPM1
NPM2 NPNT NPPC NPR1 NPR3 NPRL2 NPRL3 NPTN NPY2R NQO1 NR0B1 NR0B2 NR1D1 NR1D2 NR1H2 NR1H3 NR1H4 NR1I2 NR1I3 NR2C1 NR2C2 NR2E1 NR2E3 NR2F1 NR2F2
NR2F6 NR3C1 NR3C2 NR4A1 NR4A2 NR4A3 NR5A1 NR5A2 NR6A1 NRARP NRAS NRBF2 NRBP2 NRDC NRF1 NRG1 NRG3 NRIP1 NRIP2 NRK NRL NRP1 NSD1 NSD2 NSD3
NSF NSFL1C NSMAF NSMCE2 NSMCE3 NSMF NSRP1 NSUN4 NTF3 NTHL1 NTRK1 NTRK2 NTRK3 NUAK1 NUB1 NUCLEOLIN NUDT16 NUFIP1 NUP62 NUP93 NUPR1 NXN OAS3 OAZ1 OAZ2
OAZ3 OBI1 OBSCN OCRL ODC1 OGA OGFOD1 OGG1 OGT OLFM1 OLIG1 OLIG2 OLIG3 OMA1 ONECUT1 ONECUT2 ONECUT3 OPA3 OPHN1 OPRD1 OPRM1 OPRPN OPTN OR7D2 ORC1
ORC2 ORMDL1 ORMDL2 OSBPL7 OSM OSR1 OSR2 OSTN OTP OTUB1 OTUD7B OTULIN OTX1 OTX2 OVOL1 OVOL2 OVOL3 OXA1L OXER1 P2RX1 P2RX4 P2RX5 P2RX7 P2RY1 P2RY11
P2RY12 P2RY13 P3H1 PA2G4 PABPC1 PABPN1 PACSIN3 PADI2 PADI4 PADI6 PAF1 PAFAH1B1 PAFAH1B2 PAIP1 PAIP2 PAIP2B PAK1 PAK2 PAK3 PAK6 PALM PAM16 PAOX PAPLN PAQR3
PARD3 PARK7 PARL PARM1 PARP1 PARP10 PARP14 PARP15 PARP16 PARP3 PARPBP PASK PATL2 PATZ1 PAWR PAX1 PAX2 PAX3 PAX4 PAX5 PAX6 PAX7 PAX8 PAX9 PAXBP1
PAXIP1 PBK PBLD PBRM1 PBX1 PBX2 PBX3 PBX4 PBXIP1 PC PCBD1 PCBD2 PCDH11X PCGF1 PCGF2 PCGF3 PCGF5 PCGF6 PCID2 PCIF1 PCNA PCOLCE PCOLCE2 PCP2 PCSK1N
PCSK9 PDC PDCD10 PDCD2 PDCD4 PDCD5 PDCD6 PDCL PDCL3 PDE1A PDE1B PDE1C PDE2A PDE3B PDE4D PDE5A PDE6D PDE6G PDE6H PDE8A PDE8B PDGFA PDGFB PDGFC PDGFD
PDGFRA PDGFRB PDHA1 PDHB PDHX PDIA5 PDIA6 PDK1 PDK2 PDK3 PDK4 PDLIM1 PDP1 PDP2 PDPK1 PDPR PDS5A PDX1 PEBP1 PEG3 PELI1 PELI2 PELI3 PELP1 PER1
PER2 PER3 PERM1 PERP PEX13 PEX14 PEX19 PEX2 PEX3 PEX6 PF4 PFDN1 PFDN5 PFKFB1 PFKFB2 PFKP PFN1 PFN2 PGAM1 PGAM5 PGBD1 PGGT1B PGK2 PGR PHACTR1
PHACTR2 PHACTR3 PHACTR4 PHB1 PHB2 PHF1 PHF10 PHF11 PHF12 PHF14 PHF19 PHF2 PHF20 PHF21A PHF5A PHF6 PHF8 PHGDH PHIP PHKG2 PHLDA2 PHOX2A PHOX2B PHPT1 PHTF1
PHTF2 PHYHIP PI15 PI16 PI3 PI4K2A PIAS1 PIAS2 PIAS3 PIAS4 PICALM PICK1 PID1 PIDD1 PIF1 PIGA PIK3CA PIK3CB PIK3CD PIK3CG PIK3IP1 PIK3R1 PIK3R2 PIK3R3 PIK3R5
PIK3R6 PILRB PIM1 PIM2 PIN1 PINK1 PINLYP PINX1 PIP PIR PITRM1 PITX1 PITX2 PITX3 PIWIL1 PIWIL2 PIWIL3 PIWIL4 PKD1 PKD2 PKHD1 PKIA PKIB PKIG PKLR
PKMYT1 PKN1 PKN2 PKNOX1 PKNOX2 PKP4 PLA2G10 PLA2G1B PLA2G2A PLA2G5 PLA2G6 PLA2R1 PLAA PLAC8 PLAG1 PLAGL1 PLAGL2 PLAT PLAUR PLCB1 PLCB2 PLCE1 PLCG1 PLCG2 PLCL1
PLCL2 PLD6 PLEK PLEKHF1 PLEKHG1 PLEKHG2 PLEKHG3 PLEKHG4 PLEKHG4B PLEKHG5 PLEKHG6 PLEKHG7 PLGRKT PLIN5 PLK1 PLK2 PLK3 PLN PLOD2 PLP1 PLPP1 PLPP3 PLRG1 PLSCR1 PLXNB1
PLXNB2 PLXNB3 PMAIP1 PMEPA1 PML PNKD PNLIP PNN PNPLA2 PNPO PNPT1 PNRC1 PNRC2 POFUT1 POFUT2 POGK POLA1 POLDIP3 POLH POLQ POLR1A POLR1B POLR1C POLR1D POLR1E
POLR1F POLR1G POLR1H POLR2A POLR2B POLR2C POLR2D POLR2E POLR2F POLR2G POLR2H POLR2I POLR2J POLR2K POLR2L POLR3C POLR3F POLR3G POMC PON1 POPDC1 POR POT1 POU1F1 POU2AF1
POU2F1 POU2F2 POU2F3 POU3F1 POU3F2 POU3F3 POU3F4 POU4F1 POU4F2 POU4F3 POU5F1 POU5F1B POU5F2 POU6F1 POU6F2 PPARA PPARD PPARG PPARGC1A PPARGC1B PPEF2 PPIB PPID PPIE PPIF
PPIL4 PPM1A PPM1E PPM1F PPME1 PPP1CA PPP1CB PPP1CC PPP1R10 PPP1R11 PPP1R12A PPP1R12B PPP1R13L PPP1R14A PPP1R14B PPP1R14C PPP1R14D PPP1R15A PPP1R16B PPP1R17 PPP1R1A PPP1R1B PPP1R1C PPP1R2 PPP1R26
PPP1R27 PPP1R35 PPP1R36 PPP1R37 PPP1R3B PPP1R3D PPP1R3F PPP1R3G PPP1R42 PPP1R7 PPP1R8 PPP1R9B PPP2CA PPP2CB PPP2R1A PPP2R2A PPP2R2B PPP2R2C PPP2R2D PPP2R3A PPP2R3C PPP2R5A PPP2R5B PPP2R5C PPP2R5D
PPP2R5E PPP3CA PPP3CB PPP3R1 PPP4C PPP4R1 PPP4R2 PPP4R3A PPP4R3B PPP4R4 PPP6R1 PPP6R3 PPRC1 PPT1 PPY PQBP1 PRAME PRAMEF1 PRAMEF15 PRAMEF16 PRAMEF17 PRAMEF2 PRAMEF22 PRAMEF6 PRCP
PRDM1 PRDM10 PRDM12 PRDM13 PRDM14 PRDM15 PRDM16 PRDM2 PRDM4 PRDM5 PRDM6 PRDM7 PRDM8 PRDM9 PRDX1 PRDX3 PRDX5 PREB PRELID1 PREX1 PREX2 PRG3 PRG4 PRICKLE1 PRKAA1
PRKAA2 PRKAB1 PRKAB2 PRKACA PRKACB PRKACG PRKAG1 PRKAG2 PRKAR1A PRKAR1B PRKAR2A PRKAR2B PRKCA PRKCB PRKCD PRKCE PRKCG PRKCH PRKCI PRKCQ PRKCZ PRKD1 PRKD2 PRKDC PRKG1
PRKG2 PRKN PRKRA PRKRIP1 PRLR PRMT1 PRMT2 PRMT3 PRMT5 PRMT6 PRMT7 PRMT8 PRNP PROK1 PROK2 PROM2 PROP1 PROS1 PROX1 PROX2 PRPF19 PRPF6 PRPSAP1 PRPSAP2 PRR13
PRR16 PRR5 PRR5L PRRX1 PRRX2 PSAP PSD PSD2 PSD3 PSD4 PSEN1 PSEN2 PSENEN PSIP1 PSMA1 PSMA2 PSMA3 PSMA4 PSMA5 PSMA6 PSMA7 PSMA8 PSMB1 PSMB10 PSMB11
PSMB2 PSMB3 PSMB4 PSMB5 PSMB6 PSMB7 PSMB8 PSMB9 PSMC1 PSMC2 PSMC3 PSMC3IP PSMC4 PSMC5 PSMC6 PSMD1 PSMD10 PSMD11 PSMD12 PSMD13 PSMD14 PSMD2 PSMD3 PSMD4 PSMD5
PSMD6 PSMD7 PSMD8 PSMD9 PSME1 PSME2 PSME3 PSME4 PSMF1 PSMG2 PSPC1 PSRC1 PSTK PTBP1 PTBP2 PTBP3 PTCD2 PTCD3 PTCH1 PTEN PTF1A PTGES2 PTGIR PTGIS PTGS2
PTH PTH1R PTHLH PTK2 PTK2B PTK6 PTN PTOV1 PTPA PTPN1 PTPN11 PTPN14 PTPN2 PTPN3 PTPN6 PTPRC PTPRJ PTPRK PTPRN2 PTPRR PTRH2 PTS PTTG1 PTX3 PUF60
PUM1 PUM2 PUM3 PURA PURB PUS1 PXK PXN PXYLP1 PYCARD PYDC1 PYGO1 PYGO2 PYM1 PYURF QKI QSOX1 R3HDML RAB12 RAB1A RAB1B RAB23 RAB27A RAB33A RAB33B
RAB3A RAB3GAP1 RAB3GAP2 RAB3IL1 RAB3IP RAB7A RAB7B RABEP1 RABEP2 RABGAP1 RABGAP1L RABGEF1 RABIF RAC1 RAC2 RACGAP1 RACK1 RAD17 RAD18 RAD21 RAD23A RAD23B RAD50 RAD51 RAD51AP1
RAD52 RAD54L2 RAF1 RAG1 RAG2 RAI1 RALB RALBP1 RALGAPA1 RALGDS RALGPS1 RALGPS2 RAMP1 RAMP2 RAMP3 RAN RANBP1 RANBP10 RANBP2 RANBP9 RANGAP1 RANGRF RAP1A RAP1B RAP1GAP
RAP1GAP2 RAP1GDS1 RAP2A RAP2B RAP2C RAPGEF1 RAPGEF2 RAPGEF3 RAPGEF4 RAPGEF5 RAPGEF6 RAPGEFL1 RARA RARB RARG RARRES2 RASA1 RASA2 RASA3 RASA4 RASA4B RASAL1 RASAL2 RASAL3 RASD1
RASD2 RASGEF1A RASGEF1B RASGEF1C RASGRF1 RASGRF2 RASGRP1 RASGRP2 RASGRP3 RASGRP4 RASIP1 RASL11A RASSF5 RAX RAX2 RB1 RB1CC1 RBBP4 RBBP5 RBBP7 RBBP8 RBCK1 RBFOX1 RBFOX2 RBFOX3
RBIS RBL1 RBL2 RBM11 RBM15 RBM15B RBM20 RBM22 RBM24 RBM25 RBM26 RBM3 RBM38 RBM39 RBM4 RBM42 RBM4B RBM5 RBM8A RBMS3 RBMX RBMXL1 RBMY1A1 RBPJ RBPJL
RBPMS RBX1 RC3H1 RC3H2 RCAN1 RCAN2 RCAN3 RCBTB1 RCBTB2 RCC1 RCC2 RCHY1 RCOR1 RCOR2 RCOR3 RCVRN RDX RECK RECQL5 REL RELA RELB RELN REN RENBP
REP15 RERE REST RET RETN REXO4 RFC1 RFFL RFK RFWD3 RFX1 RFX2 RFX3 RFX4 RFX5 RFX6 RFX7 RFX8 RFXANK RFXAP RGCC RGL1 RGL2 RGL3 RGL4
RGMA RGMB RGN RGP1 RGS1 RGS10 RGS11 RGS12 RGS13 RGS14 RGS16 RGS17 RGS18 RGS19 RGS2 RGS20 RGS21 RGS22 RGS3 RGS4 RGS5 RGS6 RGS7 RGS8 RGS9
RHBDD1 RHBDD3 RHBDF1 RHEBL1 RHOG RHOH RHOQ RHOXF1 RHOXF2 RHOXF2B RHPN1 RIC1 RIC8A RIC8B RICTOR RIDA RIGI RIMBP2 RIMS1 RIMS2 RIMS3 RIN1 RIN2 RIN3 RING1
RINL RIOX1 RIOX2 RIPK1 RIPK2 RIPK3 RIPPLY1 RIPPLY2 RIPPLY3 RITA1 RLF RLIM RLN2 RNASEH2B RNASEL RNF10 RNF111 RNF128 RNF139 RNF14 RNF141 RNF149 RNF168 RNF169 RNF180
RNF187 RNF2 RNF20 RNF207 RNF25 RNF31 RNF34 RNF4 RNF40 RNF41 RNF5 RNF6 RNF8 RNH1 RNPS1 ROBO1 ROM1 ROMO1 ROPN1L ROR2 RORA RORC ROS1 RP2 RPA2
RPAP2 RPE65 RPGR RPL13A RPL38 RPL6 RPRD1A RPRD1B RPS13 RPS14 RPS19 RPS2 RPS27A RPS27L RPS3 RPS4X RPS5 RPS6KA1 RPS6KA2 RPS6KA3 RPS6KA4 RPS6KA5 RPS6KA6 RPS6KB1 RPS6KB2
RPS9 RPTOR RRAGA RRAGB RRAGC RRAGD RRAS RREB1 RRM2 RRN3 RRP1B RRP8 RSF1 RSPO1 RSU1 RTEL1 RTF1 RTKN RTRAF RUBCN RUNDC3A RUNX1 RUNX1T1 RUNX2 RUNX3
RUVBL1 RUVBL2 RWDD3 RXFP2 RXRA RXRB RXRG RYBP RYK RYR2 S100A1 S100A10 S100A11 S100A12 S100A7 S100A8 S100A9 S1PR1 S1PR2 S1PR4 SAA1 SACK1G SAE1 SAFB SAFB2
SAG SALL1 SALL2 SALL3 SALL4 SAMD11 SAMD4A SAMD4B SAMD8 SAMD9L SAMSN1 SAP130 SAP18 SAP25 SAP30 SAP30BP SAP30L SARNP SART3 SASH1 SATB1 SATB2 SBF1 SBF2 SBK2
SBNO1 SBNO2 SCAI SCAND1 SCAND3 SCAP SCARA5 SCARB1 SCFD1 SCG5 SCGB1A1 SCIMP SCMH1 SCML1 SCML2 SCML4 SCOC SCRIB SCRT1 SCRT2 SCX SCYL1 SCYL2 SDC4 SDCBP
SDHAF3 SEC14L2 SEC16B SEC22B SEC24A SEC31A SECISBP2 SELE SELENOS SELENOT SEMA4C SEMA4D SEMA7A SENP1 SENP2 SEPSECS SEPTIN2 SEPTIN4 SERBP1 SERGEF SERINC1 SERINC2 SERINC5 SERP1 SERPINA1
SERPINA10 SERPINA11 SERPINA12 SERPINA3 SERPINA4 SERPINA5 SERPINA6 SERPINA7 SERPINA9 SERPINB1 SERPINB10 SERPINB11 SERPINB12 SERPINB13 SERPINB2 SERPINB3 SERPINB4 SERPINB5 SERPINB6 SERPINB7 SERPINB8 SERPINB9 SERPINC1 SERPIND1 SERPINE1
SERPINE2 SERPINE3 SERPINF1 SERPINF2 SERPING1 SERPINH1 SERPINI1 SERPINI2 SERTAD1 SERTAD2 SERTAD3 SESN2 SET SETD1A SETD1B SETD2 SETD3 SETD6 SETD7 SETDB1 SETDB2 SETMAR SETSIP SETX SF1
SF3A1 SF3B3 SF3B4 SFI1 SFMBT1 SFMBT2 SFN SFPQ SFRP1 SFRP2 SFRP4 SFRP5 SFSWAP SFTPD SGF29 SGK1 SGMS1 SGSM2 SGSM3 SH2B1 SH2B2 SH2D3A SH2D3C SH2D4A SH3BGRL3
SH3BP1 SH3BP4 SH3BP5 SH3D19 SH3GL2 SH3RF1 SH3RF2 SHC1 SHC2 SHC4 SHH SHOC2 SHOX SHOX2 SHQ1 SIAH1 SIAH2 SIGIRR SIM1 SIM2 SIN3A SIN3B SIPA1 SIPA1L1 SIPA1L2
SIPA1L3 SIRT1 SIRT2 SIRT4 SIRT5 SIRT6 SIRT7 SIX1 SIX2 SIX3 SIX4 SIX5 SIX6 SKAP1 SKI SKIC8 SKIL SKOR1 SKOR2 SKP1 SLA2 SLAMF1 SLAMF8 SLC11A1 SLC18A2
SLC1A3 SLC1A4 SLC22A3 SLC24A5 SLC25A23 SLC25A33 SLC26A3 SLC26A9 SLC27A1 SLC2A4RG SLC30A9 SLC35B3 SLC35B4 SLC35C1 SLC35H1 SLC37A4 SLC39A5 SLC40A1 SLC4A5 SLC50A1 SLC51B SLC6A1 SLC6A3 SLC6A4 SLC7A14
SLC9A1 SLCO1A2 SLIRP SLIT2 SLIT3 SLN SLPI SLTM SLX4 SMAD1 SMAD2 SMAD3 SMAD4 SMAD5 SMAD6 SMAD7 SMAD9 SMAP1 SMAP2 SMARCA1 SMARCA2 SMARCA4 SMARCA5 SMARCAD1 SMARCAL1
SMARCB1 SMARCC1 SMARCC2 SMARCD1 SMARCD2 SMARCD3 SMARCE1 SMC1A SMC3 SMC5 SMCHD1 SMG5 SMG6 SMG7 SMG8 SMO SMPD1 SMURF1 SMURF2 SMYD1 SMYD2 SMYD3 SNAI1 SNAI2 SNAI3
SNAPC1 SNAPC2 SNAPC3 SNAPC4 SNAPC5 SNCA SNCB SND1 SNF8 SNIP1 SNRNP70 SNRPB SNRPD1 SNRPF SNTA1 SNTG1 SNW1 SNX1 SNX12 SNX13 SNX18 SNX25 SNX3 SNX33 SNX6
SNX9 SOAT1 SOCS1 SOCS2 SOCS3 SOCS4 SOCS5 SOCS6 SOCS7 SOD1 SOD2 SOHLH1 SON SORBS1 SORBS3 SORL1 SORT1 SOS1 SOS2 SOST SOX1 SOX10 SOX11 SOX12 SOX13
SOX14 SOX15 SOX17 SOX18 SOX2 SOX21 SOX3 SOX30 SOX4 SOX5 SOX6 SOX7 SOX8 SOX9 SP1 SP100 SP110 SP140 SP140L SP2 SP3 SP4 SP5 SP6 SP7
SP8 SP9 SPAG8 SPAG9 SPATA13 SPATA24 SPDEF SPDYA SPEN SPHK1 SPI1 SPIB SPIC SPIDR SPINK1 SPINK13 SPINK14 SPINK2 SPINK4 SPINK5 SPINK6 SPINK7 SPINK8 SPINK9 SPINT1
SPINT2 SPINT3 SPINT4 SPOCD1 SPOCK1 SPOCK3 SPOPL SPP2 SPR SPRED1 SPRED2 SPRED3 SPRTN SPRY1 SPRY2 SPRY4 SPTBN4 SPZ1 SQSTM1 SRA1 SRC SRCAP SRCIN1 SREBF1 SREBF2
SRF SRFBP1 SRGAP1 SRGAP2 SRGAP3 SRP9 SRPK1 SRPK2 SRPRA SRPRB SRPX2 SRRM4 SRRT SRSF1 SRSF10 SRSF12 SRSF2 SRSF4 SRSF6 SRSF7 SRSF9 SRY SS18 SS18L1 SSBP1
SSBP2 SSBP3 SSH1 SSPOP SSR1 SSRP1 SSTR4 SSU72 SSX1 SSX3 SSX5 SSX7 ST13 ST18 STAB2 STAG2 STAR STARD13 STARD8 STAT1 STAT2 STAT3 STAT4 STAT5A STAT5B
STAT6 STC2 STIL STING1 STK11 STK16 STK17A STK25 STK3 STK32A STK36 STK38 STK4 STK40 STMN3 STN1 STOM STOML2 STRA13 STRADA STRADB STRAP STRN3 STUB1 STX12
STX1B STX4 STX5 STXBP1 STXBP4 STXBP5 STYX SUB1 SUCO SUDS3 SUFU SUMO1 SUMO2 SUMO3 SUPT16H SUPT20H SUPT20HL2 SUPT3H SUPT4H1 SUPT5H SUPT6H SUPT7L SUPV3L1 SUSD4 SUV39H1
SUV39H2 SUZ12 SVBP SVIP SWSAP1 SYK SYMPK SYNCRIP SYNGAP1 SYNJ2BP SYTL2 SYVN1 SZT2 TAAR1 TAAR2 TAAR5 TAAR6 TAAR8 TAB1 TAB2 TAB3 TACO1 TACR3 TADA1 TADA2A
TADA2B TADA3 TAF1 TAF10 TAF11 TAF12 TAF13 TAF15 TAF1A TAF1B TAF1C TAF1D TAF1L TAF2 TAF3 TAF4 TAF4B TAF5 TAF5L TAF6 TAF6L TAF7 TAF7L TAF8 TAF9
TAF9B TAGAP TAGLN3 TAL1 TAL2 TAOK1 TAOK2 TAOK3 TARBP1 TARBP2 TARDBP TASP1 TATDN2 TAX1BP1 TBC1D1 TBC1D10A TBC1D10B TBC1D10C TBC1D12 TBC1D13 TBC1D14 TBC1D15 TBC1D16 TBC1D17 TBC1D19
TBC1D2 TBC1D20 TBC1D21 TBC1D22A TBC1D22B TBC1D24 TBC1D25 TBC1D26 TBC1D2B TBC1D30 TBC1D3H TBC1D4 TBC1D5 TBC1D7 TBC1D8 TBC1D8B TBC1D9 TBC1D9B TBCD TBK1 TBL1X TBL1XR1 TBL1Y TBP TBPL1
TBPL2 TBR1 TBX1 TBX10 TBX15 TBX18 TBX19 TBX2 TBX20 TBX21 TBX22 TBX3 TBX4 TBX5 TBX6 TBXA2R TBXT TC2N TCEA1 TCEA2 TCEA3 TCEAL1 TCEAL2 TCEAL3 TCEAL4
TCEAL5 TCEAL7 TCEAL8 TCEANC TCERG1 TCF12 TCF15 TCF19 TCF20 TCF21 TCF24 TCF25 TCF3 TCF4 TCF7 TCF7L1 TCF7L2 TCFL5 TCP10L TDG TDP2 TDRD1 TDRD12 TDRD3 TDRD5
TDRD7 TDRD9 TDRKH TEAD1 TEAD2 TEAD3 TEAD4 TEF TEFM TEK TENM1 TENT5A TERF1 TERF2 TERF2IP TERT TESC TET1 TET2 TET3 TEX14 TEX15 TEX38 TFAM TFAP2A
TFAP2B TFAP2C TFAP2D TFAP2E TFAP4 TFB1M TFB2M TFCP2 TFCP2L1 TFDP1 TFDP2 TFDP3 TFE3 TFEB TFEC TFF2 TFIP11 TFPI TFPI2 TFPT TGFA TGFB1 TGFB1I1 TGFB2 TGFB3
TGFBR1 TGFBR2 TGFBR3 TGFBRAP1 TGIF1 TGIF2LX TGIF2LY TGS1 THAP1 THAP11 THAP7 THBS1 THBS4 THOC1 THOC5 THPO THRA THRAP3 THRB THRSP THY1 TIA1 TIAL1 TIAM1 TIAM2
TICAM1 TICRR TIGAR TIMELESS TIMP1 TIMP2 TIMP3 TIMP4 TINF2 TIPARP TIPIN TIPRL TIRAP TLE1 TLE2 TLE3 TLE4 TLE5 TLE6 TLK2 TLN1 TLR1 TLR2 TLR3 TLR4
TLR5 TLR6 TLR7 TLR8 TLR9 TLX1 TLX2 TLX3 TM6SF2 TMBIM1 TMBIM6 TMED10 TMED2 TMEM100 TMEM102 TMEM132D TMEM161A TMEM203 TMEM225 TMEM229A TMEM39A TMEM39B TMEM59 TMEM64 TMF1
TMPO TMTC3 TNC TNF TNFAIP1 TNFAIP3 TNFAIP8 TNFRSF10A TNFRSF10B TNFRSF11A TNFRSF13C TNFRSF14 TNFRSF1A TNFRSF1B TNFRSF4 TNFRSF8 TNFSF10 TNFSF11 TNFSF13 TNFSF14 TNFSF15 TNFSF18 TNFSF4 TNFSF8 TNIK
TNIP1 TNIP2 TNK2 TNKS TNKS2 TNNC1 TNNI2 TNNI3 TNNT2 TNNT3 TNP1 TNRC18 TNRC6A TNRC6B TNRC6C TNXB TOB1 TOB2 TOLLIP TOM1L1 TONSL TOP1 TOP2A TOPORS TOR1AIP1
TOR1AIP2 TOX TOX2 TOX3 TOX4 TP53 TP53BP1 TP53INP1 TP53INP2 TP63 TP73 TPD52L1 TPM1 TPM2 TPP1 TPR TPX2 TRA2B TRADD TRAF1 TRAF2 TRAF3 TRAF4 TRAF5 TRAF6
TRAF7 TRAK1 TRAK2 TRAP1 TRAPPC1 TRAPPC2 TRAPPC4 TRAT1 TRDMT1 TREM1 TREM2 TRERF1 TRIAP1 TRIB1 TRIB2 TRIB3 TRIM11 TRIM13 TRIM14 TRIM15 TRIM16 TRIM21 TRIM22 TRIM23 TRIM24
TRIM25 TRIM26 TRIM27 TRIM28 TRIM29 TRIM31 TRIM32 TRIM33 TRIM34 TRIM37 TRIM38 TRIM39 TRIM40 TRIM5 TRIM52 TRIM62 TRIM63 TRIM67 TRIM71 TRIM8 TRIO TRIP11 TRIP12 TRIP13 TRIP4
TRIP6 TRMT6 TRNAU1AP TRNP1 TRPS1 TRPT1 TRRAP TSC1 TSC2 TSC22D1 TSC22D2 TSC22D3 TSC22D4 TSFM TSG101 TSHR TSHZ1 TSHZ2 TSHZ3 TSKS TSKU TSPAN1 TSPO TSPYL2 TSPYL5
TSSK4 TTC21B TTC5 TTF1 TTF2 TTK TTN TULP3 TULP4 TUSC2 TUT4 TWF1 TWIST1 TWIST2 TWSG1 TXK TXLNA TXLNG TXN TXNIP TYMS TYRP1 TYSND1 U2AF2 UACA
UBA2 UBA52 UBASH3B UBB UBC UBE2B UBE2C UBE2D1 UBE2D2 UBE2D3 UBE2E1 UBE2I UBE2K UBE2L3 UBE2N UBE2S UBE2V2 UBE3A UBN1 UBN2 UBP1 UBQLN1 UBQLN4 UBR2 UBR5
UBTF UBTFL1 UBXN1 UBXN2A UBXN2B UCHL1 UCHL5 UCN UCN2 UCP1 UFL1 UGT1A1 UGT1A7 UGT1A8 UHMK1 UHRF1 UIMC1 ULK1 ULK2 ULK3 ULK4 UMODL1 UNC119 UNC5CL UNCX
UPF1 UPF3A UPF3B UPK3B UQCC1 UQCC2 URI1 USF1 USF2 USP1 USP10 USP11 USP13 USP14 USP15 USP16 USP17L10 USP17L11 USP17L12 USP17L13 USP17L17 USP17L18 USP17L19 USP17L2 USP17L20
USP17L21 USP17L22 USP17L5 USP18 USP19 USP2 USP20 USP21 USP22 USP24 USP25 USP26 USP28 USP29 USP3 USP30 USP31 USP32 USP33 USP34 USP35 USP36 USP37 USP38 USP4
USP40 USP42 USP43 USP44 USP45 USP47 USP48 USP49 USP5 USP51 USP6 USP6NL USP7 USP8 USP9X USP9Y UTF1 UTP15 UTP4 UTS2 UTY UVRAG UXT VAC14 VAMP3
VANGL2 VAPB VARS1 VARS2 VAV1 VAV2 VAV3 VAX1 VAX2 VCP VDAC1 VDR VEGFA VEGFC VENTX VEZF1 VGLL1 VGLL2 VGLL3 VGLL4 VHL VIL1 VIM VIP VIPAS39
VIPR2 VLDLR VMP1 VOPP1 VPS25 VPS28 VPS36 VPS72 VPS9D1 VRK2 VRK3 VSIR VSX1 VSX2 VTN WAC WAPL WAS WASL WBP11 WBP2 WDFY3 WDR48 WDR5 WDR6
WDR77 WDR81 WDTC1 WEE2 WFDC1 WFDC10A WFDC10B WFDC12 WFDC13 WFDC2 WFDC3 WFDC5 WFDC8 WFIKKN1 WFIKKN2 WFS1 WHRN WIPI1 WIZ WNK1 WNK2 WNK3 WNT1 WNT10A WNT10B
WNT11 WNT16 WNT2 WNT3 WNT3A WNT4 WNT5A WNT6 WNT7A WNT7B WNT8A WNT8B WNT9A WNT9B WRAP53 WRN WRNIP1 WT1 WTAP WTIP WWC1 WWC2 WWC3 WWOX WWP1
WWP2 WWTR1 XBP1 XCL1 XDH XIAP XPO1 XRCC4 XRCC5 XRCC6 XRN2 YAF2 YAP1 YBX1 YBX2 YBX3 YEATS2 YEATS4 YIF1A YIPF1 YLPM1 YTHDF2 YWHAB YWHAE YWHAG
YWHAH YWHAQ YY1 YY1AP1 YY2 ZBED3 ZBED6 ZBTB1 ZBTB10 ZBTB11 ZBTB12 ZBTB14 ZBTB16 ZBTB17 ZBTB18 ZBTB2 ZBTB20 ZBTB21 ZBTB22 ZBTB24 ZBTB25 ZBTB26 ZBTB3 ZBTB32 ZBTB33
ZBTB34 ZBTB35 ZBTB37 ZBTB38 ZBTB39 ZBTB4 ZBTB40 ZBTB41 ZBTB42 ZBTB43 ZBTB44 ZBTB45 ZBTB46 ZBTB47 ZBTB48 ZBTB49 ZBTB5 ZBTB6 ZBTB7A ZBTB7B ZBTB8A ZBTB8B ZBTB9 ZC3H12A ZC3H14
ZC3H3 ZC3H8 ZC3HAV1 ZCCHC12 ZCCHC17 ZCCHC9 ZDHHC21 ZEB1 ZEB2 ZER1 ZFAND2A ZFAT ZFHX2 ZFHX3 ZFHX4 ZFP1 ZFP14 ZFP2 ZFP28 ZFP3 ZFP30 ZFP36 ZFP36L1 ZFP36L2 ZFP37
ZFP41 ZFP42 ZFP57 ZFP62 ZFP64 ZFP69 ZFP69B ZFP82 ZFP90 ZFP91 ZFP92 ZFPL1 ZFPM1 ZFPM2 ZFX ZFY ZFYVE1 ZFYVE16 ZFYVE28 ZGLP1 ZGPAT ZHX1 ZHX2 ZHX3 ZIC1
ZIC2 ZIC3 ZIC5 ZIK1 ZIM2 ZIM3 ZKSCAN1 ZKSCAN2 ZKSCAN3 ZKSCAN4 ZKSCAN5 ZKSCAN7 ZKSCAN8 ZMIZ1 ZMIZ2 ZMYM2 ZMYND11 ZMYND15 ZMYND8 ZNF10 ZNF100 ZNF101 ZNF107 ZNF112 ZNF114
ZNF117 ZNF12 ZNF121 ZNF124 ZNF132 ZNF133 ZNF134 ZNF135 ZNF136 ZNF138 ZNF14 ZNF140 ZNF141 ZNF142 ZNF143 ZNF146 ZNF148 ZNF154 ZNF155 ZNF157 ZNF16 ZNF160 ZNF165 ZNF169 ZNF17
ZNF174 ZNF175 ZNF18 ZNF180 ZNF181 ZNF182 ZNF184 ZNF189 ZNF19 ZNF195 ZNF197 ZNF2 ZNF20 ZNF200 ZNF202 ZNF205 ZNF207 ZNF208 ZNF211 ZNF212 ZNF213 ZNF214 ZNF215 ZNF217 ZNF219
ZNF22 ZNF221 ZNF222 ZNF223 ZNF224 ZNF225 ZNF226 ZNF227 ZNF229 ZNF23 ZNF230 ZNF232 ZNF233 ZNF234 ZNF235 ZNF236 ZNF239 ZNF24 ZNF248 ZNF25 ZNF250 ZNF251 ZNF253 ZNF254 ZNF256
ZNF257 ZNF26 ZNF260 ZNF263 ZNF264 ZNF266 ZNF267 ZNF268 ZNF273 ZNF274 ZNF275 ZNF276 ZNF277 ZNF28 ZNF280A ZNF280B ZNF280C ZNF280D ZNF281 ZNF282 ZNF283 ZNF284 ZNF285 ZNF286A ZNF286B
ZNF287 ZNF292 ZNF296 ZNF3 ZNF30 ZNF300 ZNF302 ZNF304 ZNF311 ZNF316 ZNF317 ZNF318 ZNF319 ZNF32 ZNF320 ZNF322 ZNF324 ZNF324B ZNF326 ZNF329 ZNF331 ZNF333 ZNF334 ZNF335 ZNF337
ZNF33A ZNF33B ZNF34 ZNF341 ZNF343 ZNF345 ZNF347 ZNF35 ZNF350 ZNF354A ZNF354B ZNF354C ZNF358 ZNF362 ZNF366 ZNF367 ZNF37A ZNF382 ZNF383 ZNF384 ZNF385A ZNF391 ZNF394 ZNF395 ZNF396
ZNF397 ZNF398 ZNF404 ZNF407 ZNF408 ZNF41 ZNF410 ZNF414 ZNF415 ZNF416 ZNF417 ZNF418 ZNF419 ZNF420 ZNF423 ZNF425 ZNF426 ZNF429 ZNF43 ZNF430 ZNF431 ZNF432 ZNF433 ZNF436 ZNF438
ZNF439 ZNF44 ZNF440 ZNF441 ZNF442 ZNF443 ZNF444 ZNF445 ZNF446 ZNF449 ZNF45 ZNF451 ZNF454 ZNF460 ZNF461 ZNF462 ZNF467 ZNF468 ZNF469 ZNF470 ZNF471 ZNF473 ZNF479 ZNF48 ZNF480
ZNF483 ZNF484 ZNF485 ZNF486 ZNF488 ZNF490 ZNF491 ZNF492 ZNF493 ZNF496 ZNF497 ZNF500 ZNF501 ZNF502 ZNF503 ZNF506 ZNF507 ZNF510 ZNF511 ZNF512 ZNF512B ZNF513 ZNF514 ZNF516 ZNF517
ZNF518A ZNF518B ZNF519 ZNF521 ZNF524 ZNF526 ZNF527 ZNF528 ZNF529 ZNF530 ZNF532 ZNF534 ZNF536 ZNF540 ZNF541 ZNF543 ZNF544 ZNF546 ZNF547 ZNF548 ZNF549 ZNF550 ZNF551 ZNF552 ZNF554
ZNF555 ZNF556 ZNF557 ZNF558 ZNF559 ZNF560 ZNF561 ZNF562 ZNF563 ZNF564 ZNF565 ZNF566 ZNF567 ZNF568 ZNF569 ZNF57 ZNF570 ZNF571 ZNF572 ZNF573 ZNF574 ZNF575 ZNF576 ZNF577 ZNF578
ZNF579 ZNF580 ZNF581 ZNF582 ZNF583 ZNF584 ZNF585A ZNF585B ZNF586 ZNF587 ZNF587B ZNF589 ZNF592 ZNF593 ZNF594 ZNF596 ZNF597 ZNF599 ZNF600 ZNF605 ZNF606 ZNF607 ZNF610 ZNF611 ZNF613
ZNF614 ZNF615 ZNF616 ZNF618 ZNF619 ZNF620 ZNF621 ZNF622 ZNF623 ZNF624 ZNF625 ZNF626 ZNF627 ZNF628 ZNF629 ZNF630 ZNF638 ZNF639 ZNF641 ZNF644 ZNF646 ZNF648 ZNF649 ZNF652 ZNF653
ZNF654 ZNF655 ZNF658 ZNF660 ZNF662 ZNF664 ZNF665 ZNF667 ZNF668 ZNF669 ZNF670 ZNF671 ZNF672 ZNF674 ZNF675 ZNF676 ZNF677 ZNF679 ZNF680 ZNF681 ZNF682 ZNF683 ZNF684 ZNF687 ZNF688
ZNF689 ZNF69 ZNF692 ZNF695 ZNF696 ZNF697 ZNF699 ZNF7 ZNF70 ZNF700 ZNF701 ZNF703 ZNF705A ZNF705D ZNF705G ZNF707 ZNF708 ZNF709 ZNF71 ZNF710 ZNF711 ZNF713 ZNF714 ZNF716 ZNF718
ZNF721 ZNF726 ZNF727 ZNF728 ZNF729 ZNF730 ZNF732 ZNF735 ZNF736 ZNF737 ZNF74 ZNF740 ZNF746 ZNF747 ZNF749 ZNF750 ZNF75A ZNF75D ZNF76 ZNF761 ZNF763 ZNF764 ZNF765 ZNF766 ZNF768
ZNF77 ZNF770 ZNF771 ZNF772 ZNF773 ZNF774 ZNF775 ZNF776 ZNF777 ZNF778 ZNF780A ZNF780B ZNF781 ZNF782 ZNF784 ZNF785 ZNF786 ZNF787 ZNF789 ZNF79 ZNF790 ZNF791 ZNF792 ZNF793 ZNF799
ZNF8 ZNF80 ZNF800 ZNF805 ZNF808 ZNF81 ZNF812P ZNF813 ZNF814 ZNF816 ZNF821 ZNF823 ZNF827 ZNF829 ZNF83 ZNF835 ZNF836 ZNF837 ZNF84 ZNF841 ZNF844 ZNF845 ZNF846 ZNF85 ZNF850
ZNF860 ZNF862 ZNF865 ZNF875 ZNF878 ZNF879 ZNF880 ZNF883 ZNF891 ZNF90 ZNF91 ZNF92 ZNF93 ZNF98 ZNF99 ZNHIT1 ZNHIT3 ZP3 ZP4 ZPR1 ZRANB2 ZRANB3 ZSCAN1 ZSCAN10 ZSCAN16
ZSCAN18 ZSCAN2 ZSCAN20 ZSCAN21 ZSCAN22 ZSCAN23 ZSCAN25 ZSCAN26 ZSCAN29 ZSCAN30 ZSCAN31 ZSCAN32 ZSCAN4 ZSCAN5A ZSCAN5B ZSCAN9 ZSWIM7 ZXDA ZXDB ZXDC ZZZ3
